Glycogen phosphorylase muscle form (GP)
Therapeutic Target Database, patented-recorded target

Gene: PYGM
Synonyms: Muscle glycogen phosphorylase; Glycogen phosphorylase, muscle form; Glycogen phosphorylase b
Class: Glycosyltransferases
EC number: EC 2.4.1.1
Function: Enzymes from different sources differ in their regulatory mechanisms and in their natural substrates. However, all known phosphorylases share catalytic and structural properties. Phosphorylase is an important allosteric enzyme in carbohydrate metabolism.

Drugs by highest clinical status
Phase 2: URSOLIC ACID (inhibitor)
Discontinued in Phase 1: JTT-651 (inhibitor)
Investigative: N-Butyl 2beta-hydroxyolean-12-en-28-oate (inhibitor); 1-D-glucopyranosyl cytosine (inhibitor); C-(1-Hydrogyl-Beta-D-Glucopyranosyl) Formamide (inhibitor); N-Acetyl-N'-Beta-D-Glucopyranosyl Urea (inhibitor); Alpha-D-Glucopyranosyl-2-Carboxylic Acid Amide (inhibitor); Fluoro-Phosphite Ion (inhibitor); BETULIN (inhibitor); 2-isoursolic acid (inhibitor); Beta-D-Glucopyranose Spirohydantoin (inhibitor); 23-hydroxybetulinic acid (inhibitor); 3alpha-Hydroxyurs-12-en-28-oic Acid (inhibitor); 2-Oxoolean-12-en-28-oic acid (inhibitor); Ethyl 2beta-hydroxyolean-12-en-28-oate (inhibitor); 2-isooleanolic acid (inhibitor); Benzyl 2-hydroxyiminoolean-12-en-28-oate (inhibitor); 2beta,3alpha-dihydroxyurs-12-en-28-oic acid (inhibitor); 4-{2-[(3-Nitrobenzoyl)Amino]Phenoxy}Phthalic Acid (inhibitor); 2-Hydroxyiminours-12-en-28-oic acid (inhibitor); 1-N-Acetyl-Beta-D-Glucosamine (inhibitor); 2-Hydroxyiminoolean-12-en-28-oic acid (inhibitor); 1-Deoxy-1-Methoxycarbamido-Beta-D-Glucopyranose (inhibitor); 2alpha-Hydroxyurs-12-en-28-oic acid (inhibitor); ASIATIC ACID (inhibitor); 2beta,3alpha-dihydroxyolean-12-en-28-oic acid (inhibitor); 1-D-glucopyranosyl uracil (inhibitor); Acurea (inhibitor); Heptulose-2-Phosphate (inhibitor); 2-Deoxy-Glucose-6-Phosphate (inhibitor); C-(1-Azido-Alpha-D-Glucopyranosyl) Formamide (inhibitor); 2alpha-Hydroxyolean-12-en-28-oic acid (inhibitor); N-Benzoyl-N'-Beta-D-Glucopyranosyl Urea (inhibitor); Oleanonic acid (inhibitor); Nojirimycine Tetrazole (inhibitor); Alpha-D-Glucose-1-Phosphate (inhibitor); OLEANOLIC_ACID (inhibitor); Alpha-D-Glucose-6-Phosphate (inhibitor); N'-Pyridoxyl-Lysine-5'-Monophosphate (inhibitor); Indirubin-5-sulfonate (inhibitor); Inosinic Acid (inhibitor); Beta-D-Glucose (inhibitor); L-serine-O-phosphate (inhibitor)
